Organism: Caenorhabditis elegans
Source: WormBase phenotype annotations

Genes whose perturbation gives this phenotype (6):
- rpn-10 (26S proteasome non-ATPase regulatory subunit 4): (allele) WBPaper00028730
- fln-1 (Calponin-homology (CH) domain-containing protein;FiLamiN (actin binding protein) homolog): (allele) WBPaper00037051
- sti-1 (Stress-induced-phosphoprotein 1): (RNAi) WBPaper00034672
- ceh-31 (Homeobox protein ceh-31): (allele) WBPaper00032309
- C33D12.17 (ncRNA): (allele) WBPaper00032309
- nhr-6 (Nuclear hormone receptor family member nhr-6): (RNAi) WBPaper00031349

Further genes annotated to more specific terms (1):
let-2

Phenotype: spermatheca development variant
Any variation in the progression of the somatic gonad structure that connects the distal gonad arm to the uterus over time from an initial condition to a later condition compared to control animals.
Identifier: WBPhenotype:0001662
Parent terms: is a somatic gonad development variant; is a sexually dimorphic development variant
Child terms with annotated genes: spermatheca absent (1)
